Gene set: Intestinal Adenoma
Species: Homo sapiens
Database: Harmonizome dataset DisGeNET Gene-Disease Associations
Link: https://www.disgenet.org/browser/0/1/0/C1142339
Set type: disease
Association: gene-disease associations curated from genetic association studies
Measurement: genetic association by data aggregation from genome-wide association and other genetic association studies

Genes (21):
- APC (APC regulator of Wnt signaling pathway)
- IFNG (interferon gamma)
- NFE2L2 (NFE2 like bZIP transcription factor 2)
- VANGL1 (VANGL planar cell polarity protein 1)
- PTGS2 (prostaglandin-endoperoxide synthase 2)
- SLIT2 (slit guidance ligand 2)
- SPATA13 (spermatogenesis associated 13)
- IGF2R (insulin like growth factor 2 receptor)
- ERBB4 (erb-b2 receptor tyrosine kinase 4)
- MYC (MYC proto-oncogene, bHLH transcription factor)
- SMARCA1 (SNF2 related chromatin remodeling ATPase 1)
- GDF15 (growth differentiation factor 15)
- ATG5 (autophagy related 5)
- ITGAM (integrin subunit alpha M)
- PRKN (parkin RBR E3 ubiquitin protein ligase)
- GABPA (GA binding protein transcription factor subunit alpha)
- EFNA1 (ephrin A1)
- MT-CO2 (mitochondrially encoded cytochrome c oxidase II)
- APOBEC1 (apolipoprotein B mRNA editing enzyme catalytic subunit 1)
- CTNNB1 (catenin beta 1)
- LGR5 (leucine rich repeat containing G protein-coupled receptor 5)
